Organism: Homo sapiens
Source: KEA3, The Kinase Library library
Content: substrates predicted from peptide-array kinase motifs

Predicted substrates (687):
RBM33, EZHIP, ARHGAP30, DGKZ, CUL9, TGFB1I1, RASGRP1, RBMS2, FOXO1, YBX3, BICC1, PPFIA1, EPPK1, DNM3, DCAF12, CACNA1H, USP42, PDE3B, CCDC74A, TNS1, REPIN1, ZNF579, TMEM245, PPP2R3A, NEK9,
MAP3K12, MCRS1, ITPKA, KMT2B, FKBP15, SOX15, SHROOM2, PDE4B, RBBP8, CREB3L2, SPECC1L, USP20, SNAI1, FOSL2, XPO6, ZNF687, CTNND2, COPB2, TTN, SH3D19, FERMT2, ETV6, ACACA, SGPP1, ADD2,
DRD4, CNTLN, GORASP1, KIAA0586, GATAD2A, PLCL2, ARHGEF17, PTPN7, ZNF385A, PTPN23, SMTN, LIG3, REPS1, AGAP1, PPP1R3D, SLBP, FOXN3, ERCC5, ZNF462, MAML1, WDFY4, CAPN3, PRAM1, JPH2, MON1B,
SCRIB, ARHGAP42, TDRD7, GRIP2, DNAJC30, HSF4, AKT1S1, LRP2, FOXL2, SYDE1, TXNRD3, CCDC86, PHLDB1, SAMD1, BAG3, STIM2, COL14A1, SUPT5H, DNMBP, TMEM94, DYRK2, KNDC1, ATG2A, CCDC6, MYRF,
RIN1, INTS5, ARID5A, TRPS1, DENND4A, ZXDB, SNX20, PHC2, AUP1, CHD3, ZNF444, PPP6R1, GAB2, EFNB1, EPS8L3, BBC3, GPATCH2L, HAUS5, DBN1, GGCT, PHC1, RUSC2, PERM1, SIN3A, PRDM2,
EP300, MUC12, TBC1D17, MBD6, CRYBG3, GFI1, KNL1, BTBD10, POM121, TBX2, PALLD, PIP4P1, CRACD, ARRDC1, ANKRD11, ISL2, NIBAN2, TLE1, TLE3, TJP1, SRRM2, MICAL3, RBBP8NL, TUSC1, ARHGAP22,
KIF26B, TMTC1, MACF1, GLIS2, KIAA0753, NKD2, CRTC2, ZSWIM8, ENDOV, NACA, ZMYND8, FOXK1, COL9A2, PABIR1, SMAD3, RBL1, FAM114A1, ANKS6, KLRG2, FAM110D, DMD, BCL11A, PHF1, DMTN, KANK3,
TAF4, NUMA1, SYNPO2L, RNF216, ARID1A, PRRT4, FASN, HMGCS2, MTSS2, MYPN, PML, NCOR1, MPP1, PRRC2A, GEN1, PPM1H, TCF3, ARHGEF26, PI4K2A, ZNF219, NPDC1, SHANK3, NKD1, AKAP11, SIPA1,
PLAGL2, RIF1, FOXK2, MTM1, PCNT, TBC1D22A, ASAP1, CROCC, TEP1, IRS1, CCDC74B, LRP5, GSTA1, DUSP8, MYCBP2, SNX15, IFI16, LARP4, ZNF576, KDM6B, SIRT6, DNLZ, TMEM108, SHARPIN, TNS2,
SP3, MYO18B, HCN2, CRYBG1, NCKAP5L, ZNF318, IL4R, CARMIL1, LIN37, PTGR2, PHF8, TTC31, PARVB, TWIST1, INPPL1, CNKSR1, TSC2, TAOK2, EFNB2, TEAD3, PLEKHN1, CC2D1A, NDUFB9, CTNNAL1, CHAMP1,
CHD7, PRR36, ANKZF1, NKX2-4, PNRC2, ACBD3, ZXDA, PRRT3, COL1A1, MED14, ZNF276, TRIM11, KATNIP, MMACHC, PLEKHA4, LARP6, ACD, TSC22D4, SPEG, RBMS1, CBARP, SIPA1L1, HUWE1, GAS2L1, MSL1,
RFLNA, NHSL3, UBE3B, TRAPPC12, KCTD2, CAMSAP3, RPS6KA4, PARD3, KRABD3, MT-ATP8, FGD2, DAXX, STIM1, MAST3, RBM17, WTAP, HDAC4, SIK3, FOXO3, ARHGEF5, PACSIN3, SAPCD2, KIFC3, SART1, USP10,
ZNF532, CNOT2, PLEKHG2, NRG1, CASKIN2, PPP1R18, ZNF608, CBR3, WASL, CCSAP, PWWP2A, NCF1, INCENP, RPRD2, SAMD14, RGL2, MARK2, AKIRIN2, PLEKHA6, SRSF1, ZFHX2, ERF, LIMD1, ZFP36L2, PKP4,
IFNGR1, RETREG1, PIP4K2B, SP110, TTC9, HSH2D, DCAF10, RCSD1, CIC, BCL2L11, PROSER3, MED13, SOX18, DENND2B, AFDN, GJA1, GBF1, CPEB4, KLHDC4, HASPIN, GPR68, ATF2, SLC12A9, RANBP10, SNTA1,
TBC1D9B, NHS, NFIC, CCDC61, NEDD4L, HJURP, LAT, ERBB2, AHRR, TEDC2, MTHFSD, INO80B, RGL3, RAD9A, NHERF4, MTCL1, ZEB1, FHIP1B, RAPGEF6, GLI4, CDC42EP1, RBL2, ANAPC1, LRP6, MIDN,
PROB1, HAPSTR1, CDC42EP4, LSR, DOK2, TAF3, KLF11, RRAS2, PPP1R13L, COL12A1, ELK3, RALGPS2, AKAP13, ARHGEF40, SGK1, LYL1, TLE4, FOXD2, PDZD2, TPRN, LZTS2, C2CD3, MBD1, HLX, PHKA2,
DAGLA, SZT2, AMPH, CEP89, RUNX3, CCDC66, ATRX, SNAPC4, RAVER1, GLE1, PODXL, CENPB, IKZF4, SAMD4B, PSTPIP1, TANC1, KLHL9, NFATC4, RILP, UBR5, USP31, ACBD4, SRCAP, NPRL3, SAMD4A,
TSC1, PIEZO1, ATAD2, LARP4B, KIF13B, DYNC1LI2, MAP7D3, BAZ2A, KDM5A, HSPA12B, NR4A2, SSU72, KLF2, RARG, BCL9L, EMILIN1, GLCCI1, AGGF1, CDHR5, TLCD2, CEP170B, STK32C, NUAK1, ATN1, MARVELD2,
BCL2L12, SYT13, CENPE, GPSM3, RELL1, HAUS6, MYO19, PHACTR4, KIAA0930, CEP192, CCNK, NOTCH3, PHF2, FZD6, ATXN1, PPP4R3A, DOCK8, GSTA3, MCM4, SLC2A6, TMC8, MAP1A, PPP1R3F, FBXO46, YIPF1,
PPP1R37, SETD1A, ARHGAP9, PROSER1, SPINDOC, NCOR2, KCTD8, RAPH1, KIAA1217, RFX7, RERE, SCAP, MTX1, GSTA2, PLPP6, OSBPL5, TONSL, TUFT1, TP53BP1, FOXC1, PRR11, HEXIM2, INSIG1, ZNF512B, BRD2,
FGD1, CCDC88B, AEBP2, KLF3, LMNB2, SNTB2, PCLO, PEX14, FMN2, FHOD1, IRAK1, LRRFIP1, ATF6, NUP35, SYN1, CCDC137, SREBF2, CDC42BPA, MPP2, ZMYM2, ZC3HC1, LRFN4, TACC2, TFPT, ANKLE2,
MSL2, DOCK5, KMT2D, OTUD1, CABYR, RABEPK, ZFYVE16, SPPL2B, PIK3R2, GRB10, SPHK2, CARMIL2, MTUS2, WRNIP1, SH3PXD2B, CHD4, MAP3K11, ZNF768, FAM117A, UBE2A, NR1D1, FCHSD2, DCHS1, EPS8L2, MYBBP1A,
FBXO42, DYNC1LI1, GATA6, WIZ, DIDO1, SEMA4F, SASH1, PCNX3, CDKL5, SEMA4C, AGAP3, BAHD1, ADRB1, PDXDC1, ARHGAP39, TIGD5, SIPA1L3, ZMYM3, USP36, NDC1, RFLNB, YAP1, MUS81, OGFR, TMEM131,
SMC4, ZNF628, ATXN2L, TRIP6, TMEM209, DENND4B, SLC4A2, BIVM-ERCC5, IRS2, SVIL, MAST2, ARID3A, VPS13D, CTTN, RUFY2, UBE2B, TASOR, DLG5, PABIR2, GPHN, PSD4, TRIP10, PRKAG2, CAMSAP1, RRP1,
CAVIN2, HDLBP, TRIM29, ANKRD17, CNOT12, ESYT3, PTPDC1, CDC37L1, AFF2, MAP7D1, MAP2, CDT1, MYLK, HOOK3, UBAP2L, GAREM2, SRP72, BTBD7, BCL9, MAP7, LARP1, ATF7IP, IL17RC, FANCG, MAPT,
BRSK1, ADCY6, SELENON, BCLAF1, RNF214, ITPKB, PNRC1, ZFHX3, GIGYF2, TRAF3IP2, TNK2, MYO9A, PDS5B, TNRC18, SNAPIN, CDC42BPB, N4BP3, STAC2, NUP188, RING1, PCIF1, NECAB2, KANSL3, RSRP1, ETV3,
SNTB1, DDX51, SEMA3F, RARA, BTBD1, RB1, BCOR, DTX1, ATXN2, GIGYF1, MSANTD2, POLR2A, ZFPM1, MICALL2, WIPF2, PHLDB2, PARG, ZNF316, ENTR1, MPND, KMT2A, SACK1E, RANBP9, LEF1, HSF1,
MAST4, ARHGAP4, AGAP2, ZNF609, FLNA, FAM53B, L3MBTL3, MLLT6, NAA80, YRDC, PDLIM2, TBC1D1

Kinase: CDK8 (cyclin dependent kinase 8)
